# Cercopithecine betaherpesvirus 5 myristylated tegument protein (gene: UL99)

Organism: Homo sapiens
Source: Enrichr library Virus-Host PPI P-HIPSTer 2020
Set type: human proteins that interact, or are predicted to interact, with a virus or viral protein
Resource: http://phipster.org/

Genes (13):
- NBN (nibrin)
- BRCA1 (BRCA1 DNA repair associated)
- XRCC1 (X-ray repair cross complementing 1)
- MCPH1 (microcephalin 1)
- PAXIP1 (PAX interacting protein 1)
- TOPBP1 (DNA topoisomerase II binding protein 1)
- DNTT (DNA nucleotidylexotransferase)
- ECT2 (epithelial cell transforming 2)
- PARP4 (poly(ADP-ribose) polymerase family member 4)
- BARD1 (BRCA1 associated RING domain 1)
- PARP1 (poly(ADP-ribose) polymerase 1)
- RFC1 (replication factor C subunit 1)
- LIG4 (DNA ligase 4)
